Organism: Homo sapiens
Source: Harmonizome dataset JASPAR Predicted Human Transcription Factor Targets 2025
Set type: transcription factor
Association: target gene-transcription factor associations predicted using known transcription factor binding site motifs
Measurement: association by computational motif search

Genes (1289):
AKAP17A, PRR20E, DDI2, TAAR8, H3C7, H4C15, API5, OPN1MW3, ITGA10, FABP9, OR8H2, BUB1B-PAK6, GUCY2D, FCER1A, COPS2, PP2D1, TTC39C, OR10K1, ZNF536, GSTA5, PCDHA5, LIPI, FGF12, OR4F17, PTPRQ,
A1CF, STK32A, KRT24, EMB, OR11H1, OR11H12, GULP1, FYCO1, OR2L5, GMNN, ZNF519, ANKEF1, ASB14, PDK4, OR4K14, SULT1B1, MYRFL, METTL2B, MALRD1, FCRLB, TUSC3, CD163, NPVF, OR2B6, GYPE,
TRIM22, ZNF664, GMNC, TTLL3, ABCA10, OR1Q1, GRID2, OR4K5, GPR141, PCNX4, PITRM1, DSG1, OR2L2, DHRS9, PFDN4, IFNG, RFPL4AL1, RFPL4A, DOT1L, GALNTL6, UGT2B10, HEY2, ADH7, ARHGEF10L, ADGRL2,
FAABTP, OR8J3, FGL1, SEC24C, IFNAR1, TPBG, ZFAND2B, MFN1, AKR1E2, BPIFC, ENTHD1, OR14K1, EIF3F, TRPM8, ADAM20, ARHGEF9, OR4C15, PBX1, MALT1, KLRC2, SPRYD4, METTL2A, GYS2, OR8J1, ZEB2,
MEF2C, WDR76, MFAP1, ZMPSTE24, MPZL3, COL28A1, RAB11A, DCK, CRYBG1, ASB11, CD200R1L, COL4A6, COL4A5, ETNK1, CLCA4, SULT1C4, MSR1, ABCG1, SMARCAD1, RNASE9, CPA5, APOOL, CFH, ETFRF1, DNAI7,
ASCL3, EVI5, TRIM49C, OR4D1, GABRA1, ARL14EPL, FMO4, BFAR, SEMA3A, MIURF, KLRC4-KLRK1, DKK2, VPS72, SYNGAP1, H2AC11, OPN5, FAM153A, TMEM178A, CRNKL1, HAPLN1, OR4D10, TCERG1, CST8, CCDC169-SOHLH2, PTPRU,
ASPN, ANKUB1, VAPB, ZFP37, MAGED4, HTR2B, CRB1, BMP4, MRPL48, OR10G7, OR4K15, OR2L3, OR5A2, UBE2E3, ERI1, LPAR4, MSX2, MRNIP, IQCJ, STARD3NL, IL15, OR4C45, SPINT4, SCYL2, KCNJ2,
HTR3E, OR8U1, SLCO1B3, SLCO1B1, GOLGA8N, SAMD9L, RBM33-DT, SPC25, H2BN1, CRIPTO3, TMPRSS11B, HELT, OR4C6, KIF2B, GJE1, ADAM32, SSBP1, IDO2, GNG11, LCE2D, OCLN, PMAIP1, AMTN, ANO5, FANCC,
KRT222, TAAR9, PCDHGB7, KRTAP4-9, LOC100996750, TEK, ZNF770, NUTM2G, EXTL3, SPTA1, FPR1, ZNF235, PRXL2A, OR5D16, AGR2, DAND5, CSN1S1, FREM2, IGFL2, MACC1, LIPK, TARS2, VIM, ABCA8, CXCL10,
ASMT, MMP26, CNTNAP2, OR11H7, FCRL5, CD200R1, VHL, CTIF, SLITRK4, SLC38A9, PLGLB2, SOX4, JCHAIN, OR51F2, SULT1E1, CCNJ, EYS, SNRPN, LYRM7, CSNK2A2IP, ANKRD53, LRGUK, OR6F1, ZNF410, OR1L1,
OR4K17, NIPSNAP3A, CEP41, NSUN3, OR4L1, MAPK6, MIPEP, OR8S1, ERCC1, MS4A6E, PLPPR5, ITFG1, TRPS1, OR4Q2, GORASP2, ARHGEF7, EPYC, CEP135, SLC15A5, RRAGB, OR14J1, CAPN7, TTPAL, MED17, KIF5A,
CEBPZOS, ZNF30, OR10K2, KLRF1, H2AC4, HECA, FSTL5, YY2, INSL4, OOSP1, PM20D2, NMUR2, TMEM225B, NEUROD6, PCDHA3, TMPRSS15, OR6C3, GABRR3, HSPA2, AKR1C1, RPL21, DCT, SLC35F3, MS4A1, MPV17L,
DUXB, OR5D3, GLYATL3, COPS3, DEFB114, HTN3, LARP1B, FTCDNL1, ERCC4, CXCL3, HTR3D, OVCH2, BTN3A3, THAP6, OR52A1, PMEL, NOX4, SLC31A2, TUBGCP4, CDKL4, MNS1, SERF1A, SERF1B, OR1C1, FMO3,
CENPW, ASB15, GIMAP2, SLC35B1, SLC14A2, GALNT3, GRIA1, ZNF589, NCR1, GPNMB, CDC42SE2, TMEM252, KRTAP20-4, FER, DAOA, FAM177B, PCDHA9, UBXN4, EYA4, OR8U3, H2BC4, PLS3, COX7B, NLRP4, GTF2I,
LRRN3, PYDC5, ERMP1, ABCA13, BMX, ABCB1, CACNG8, TRIM64, H2BK1, ABCB5, CR1, DDX3Y, WASHC3, TRAFD1, RIPOR3, TSPAN33, PCDHB3, GSTO1, UNCX, KDM4F, OR5I1, RASSF6, RXFP2, OTOL1, TNFAIP6,
RXRG, SLC30A5, PDGFRL, CPNE2, TRAPPC3L, ZSCAN5C, CLPSL1, ZRANB1, PARN, FAM47E-STBD1, RYR1, PRKG1, OR5D18, PCDHA4, GABRG2, CPLX4, CSRP3, CRISP2, IL20RB, CSTF3, OR4N5, C6orf89, CCDC179, CBLN2, MSGN1,
PROP1, PHF11, DEFB131A, ZNF354C, ECT2, ABCB7, UPRT, ZNF177, TSPAN19, ZMAT4, CRIPT, COMMD9, MYH4, FAM240B, HIF1AN, TTC36, RNASEL, OR4A47, OR4P4, ODAM, SUGCT, REPIN1, NEO1, TMPRSS11D, SEC24D,
UQCRH, GLMN, HEPACAM2, KNL1, GPR65, OR4M2B, OR10R2, PNLIP, OR8H1, EIF4G1, OR6C6, RBM46, ALDH8A1, MAPRE2, SSU72L6, DPT, OR56A4, ARL15, CYLD, NKAPL, SLC9A4, TPX2, LURAP1L, NT5C1B-RDH14, BRD3OS,
CCDC172, SMR3A, SRI, GNE, TBPL1, OR52E5, MYH15, HLA-DOB, PALMD, MC2R, KRT28, HRH2, HTATIP2, JHY, TRIP4, PCLAF, CPB2, OR4M1, OR2A2, TASL, HECTD2, SLC26A3, ACTL7A, MYH1, TRIM6-TRIM34,
STAM, KRTAP21-3, MARCKS, HTR4, FAM240A, OR5L1, KLB, CLEC7A, FABP2, NME9, PMF1-BGLAP, RIPOR1, SPRY1, CLDN12, DCD, REXO2, OR2T35, CHAF1A, HHLA1, NBPF19, GOLGA1, PEX7, MRO, OR4K1, SERPINI2,
KCNIP1, PHEX, ZFHX4, OR5T3, TSPAN32, SGCG, H3-3A, EQTN, OR2J1, ABRACL, TM4SF4, MEP1A, PLG, DCLRE1B, HADHB, OR9I1, SLC35G2, TDRD15, NUBP2, OR2W1, EVI2B, UBQLNL, PSMD14, UBAP1L, RRH,
RPL22L1, SEC61A1, KRTAP4-3, PBOV1, PCDHB8, ABCA4, ESM1, GNAS, PCDHB12, OR4Q3, CLEC9A, EPGN, OR4D9, TTC8, CD9, CCDC81, STYK1, RARS2, ORC3, CNGA3, FGA, TIMP4, GTPBP8, VWC2L, OSBP,
FMNL1, FRMD4A, NOBOX, LYZ, MMP3, NHLRC2, RAB3C, SPCS3, FAM229B, TUBE1, DAPL1, PDIA5, GOLGA7, RHOBTB3, ZNF606-AS1, OR4K2, TCEANC2, CELA2B, FAM171B, BRMS1L, GALNT5, UGT2B28, FUBP3, UBA5, SLC48A1,
CWC27, PCDHGA6, SLC17A3, MNDA, AMOTL1, TUBGCP5, BICDL1, NIF3L1, NFIA, ERMARD, LZTS1, DYNLT2, SLC38A1, DLX1, OR8H3, IPO5, KLRC1, TBX5, RBL1, LTBP1, YIPF4, AGPAT5, ADH6, ING4, CMKLR2,
HLA-DMB, ABLIM1, KIF7, CTNNB1, OR2A1, ZFP69B, TMEM72, YAE1, UBA3, CHCHD2, OR2AP1, CR2, DTHD1, BCAS2, LEKR1, NUP133, CUTC, H4C7, MARCHF2, PABPC5, OR8G1, GGA1, CDKN3, OR10G8, MMP10,
WWTR1, CD300E, ZNF2, ARMCX3, ZBBX, AKAP6, IFT88, TAAR6, WASHC4, CPA6, WIPF2, KIF6, ZNF546, MYRIP, OR56B2, B9D2, ATXN3L, CLRN1, BTNL2, TMPO, ADGRF4, UBR3, CACYBP, GNAO1, SPRR2A,
STATH, RNF138, PODXL, TMEM169, NMRAL1, ARHGEF38, UBA52, PBLD, CRK, MGAM2, OR7A10, ZPBP, GDAP1, GPA33, FRMPD4, NDUFA8, OSTN, COL14A1, SFTA2, STRADB, ZNF107, OR10A4, OR10A7, PGC, MYPN,
CLDN17, MRPL54, ACOT1, MGA, SMTN, GLYAT, ITGBL1, IL33, UBE2V1, MBNL1, PYROXD1, MEST, GLIS3, MRPS33, TEX47, IL18, LYRM9, OR6B1, GPHN, RAP1A, LMO2, GSX2, ZKSCAN1, ENAM, SRSF3,
JAK2, TOMM40, KRTAP4-8, ZNF92, SNU13, NECTIN3, CDH6, PCDHA6, APOBEC4, TOX4, MARCHF10, AGPAT4, CYP4A22, CHD7, TAF1D, KNSTRN, CNOT2, TSPAN6, ITPRID2, ECRG4, OR2J3, AMBN, THSD7A, ADIPOR2, CHTOP,
RFC3, CDC5L, RASSF8, NR2E3, CCR1, PDE8B, DNM3, SLC25A4, COX15, ADAD1, RPS8, UBN2, OR7A5, FAM24A, EDA, OR7C1, CNOT10, MCM3AP, EVA1A, SUCO, NR2F2, CYP7A1, MPG, GPR87, POLM,
OR1L3, DMRTA1, KLHL4, MPP2, GUCY2F, TMEM9, TRIM49B, DMAC1, FETUB, TAS2R3, GARIN1A, OR5AN1, ANKFN1, FGF7, MITF, SCPPPQ1, PCDHA10, OR6Y1, SLITRK5, OR5V1, ITM2B, RNF222, TNFRSF11B, ATF6, AGXT,
ANGPTL1, COL4A2, NYAP2, RRN3, PDCD2L, OR52E4, USP43, LRRC18, HSD17B12, L3MBTL3, TCEAL2, RALGPS2, LARP4, ANGPTL3, TAS2R10, FMN2, CDC37L1, LRRC70, OR6M1, PLCXD3, SP140, GLRX5, KCTD3, NUMB, SELENOP,
ARHGAP24, SLC10A6, STK17B, ARHGDIB, TMEM234, OR2M3, F9, CNDP2, GALNT17, SGK3, OR10X1, BROX, THADA, LANCL3, SPINK14, APEX2, ATP13A5, PCDHB13, CSF1, SMIM47, ZSCAN4, MALSU1, PLCL2, MPZ, NME5,
TMPRSS11F, OR2T1, RPTOR, RAD17, ALDH1B1, RPSA2, TEX11, SMAD1, CUX2, SCAP, GPRC5D, GDAP1L1, KCNE2, PLEKHG1, OR52A5, CD300LG, OR6V1, UBD, RNF148, SUPT6H, DLK2, FLG2, PNN, GYPB, OLFML3,
OR4N2, PLN, ARID1B, MIX23, KRABD5, NCAM1, CFAP44, OR7G2, RBP3, SMCO1, SGTA, NUP205, OR2B11, PPDPFL, FMR1NB, ATP5PB, CCDC70, KBTBD2, LRRC17, SELE, MMP7, BMPER, STIM1, HESX1, CTXN3,
FNDC7, TRPA1, DEFB130A, PLEKHB2, CDC42EP3, NPFFR2, PAQR3, POLR1B, DEFB105B, ABCC10, DEFB130B, PCDHGB4, PCDHB11, DLC1, RMDN3, NDNF, PCGF6, FOXC2, ADAMTS13, NPIPB6, CCDC54, OR2G3, HRNR, NKAPD1, DACT1,
TRMT11, CPHXL2, ALG13, GTPBP1, DHDH, VSIG2, IMPG1, ARL13A, FDCSP, IL17B, SMAD9, HMMR, RASL10A, CD2, SERPINB12, PCMTD2, FER1L6, ARL9, MPV17L2, SHROOM3, USH2A, TAS2R16, PPP1R11, OR52H1, SOX7,
EPHX4, TMLHE, KDM8, HOXB4, ADCYAP1, ZNF554, ASB12, GPR55, TAF11L11, GMCL2, FMO1, SLC25A46, TMEM63B, CSDE1, OR52N5, OR14C36, C8B, ZBTB8A, ERMN, PPFIBP1, CENPF, MSL3B, STAP1, MYO16, KHDC3L,
ZNF431, ZNF705B, CYP2C8, IL31RA, FKBP1B, RNF133, MRS2, WDCP, SYTL5, CYP3A7-CYP3A51P, OR5T1, ZNF677, OR8I2, LDHD, DMXL1, KRTAP6-2, OR2L13, CD84, DEFB105A, THEMIS, DDX60L, PIK3C3, SUCLG1, BICRAL, WDR36,
TRIM39, P2RY12, TIPARP, RTCA, FPGT-TNNI3K, PIK3C2G, ST18, SNX24, IL5, ARMC2, NOX5, PARP14, RNASE3, RAD23B, ANGPT2, OOSP4A, ICE1, SEC14L3, OR5K2, KRTAP9-1, SH2D3C, RPRD1A, MYL2, CTR9, CTNNBL1,
PCDHB6, FGD6, TMC5, CTAGE8, WDR3, IL12B, OTUD6B, ESR2, RGS21, INTS10, OS9, LRRC69, HNRNPA1L2, FDX1, POP5, TEX50, BPNT1, BCL6, ARHGAP11A, SAMD15, DEFB131B, OR14L1, COX7A2L, MKRN2OS, TTR,
DPH7, HSPA13, ERICH2, GEMIN7, CDC23, MAF1, RNF7, PCDHB7, ZNF322, NXPE1, OR6N2, SCO1, LRRIQ1, SLC5A12, CRYAB, ASB4, ABCB4, UGT2B15, ATP1B2, OR10A2, FRMD7, SEPTIN2, ZDHHC2, GPRC6A, SNX2,
RGS18, CREB5, PCDHGB3, PBRM1, PROC, ARTN, FBXO45, EHF, SULT1C3, OR8K1, LUZP2, PKD2L2, SPATA13, EIF4EBP2, NAALAD2, FAM216B, GIMD1, CCZ1B, MLPH, CASP10, GRAMD2B, SMIM30, DORIP1, CAPZA2, HSD17B2,
RPL4, EI24, ARSH, PDE7B, TRIM51, SMIM18, CCL18, RANBP3L, PRAMEF10, GSTO2, AMELX, RDH12, PRAMEF26, MTERF1, SPATA31F3, ZNF444, CITED2, SCOC, HLF, ATG7, EHD1, TSACC, RAD54L, VWA2, RBBP5,
OR51B4, OR2L8, INTS6L, OR5AL1, COG6, ABCA9, ZNF275, ANKH, CENPI, ARHGEF33, H2BC11, UTY, MOG, CKMT1A, CKMT1B, SSB, JMY, RNF32, SEC23B, DMGDH, FIG4, RB1CC1, ZNF775, H2BC3, THOP1,
PROZ, TYR, F13B, XKR9, TRIM61, LACTB2, ANTXRL, TCAF1, MFAP5, MLIP, ATG5, PCDHGA1, MROH2B, PTRH2, CXCR4, FGL2, CLEC12B, TIPE3, MPZL1, OR2AJ1, OR5P3, GPR6, C1QTNF7, LRTM3, TUBG2,
ATMIN, RUSC2, HIGD1C, FOXR1, FAM107B, GOLGA8J, CCDC152, MSRB3, GFRA1, ZNF124, ACAD10, MTFP1, PNPO, DRD3, MMP14, KRTAP9-8, MPP3, ZSCAN26, FAM186A, CDH11, KCNJ13, SHKBP1, OR5M8, KIF5C, CFAP299,
GLYATL1B, CPA4, HINT1, BLID, THEM4, OR9K2, UQCRHL, PDE6H, SCYGR6, SSU72L5, PLAAT3, VN1R5, DBF4B, PCDHGC4, ZNF267, FANCL, GFRAL, MANBAL, CUBN, ABCC2, TAS2R9, GLRX2, ZNF670, OR10G9, OR2G6,
ZNF705A, SLCO2B1, EBLN2, PLA2G4A, SPX, OR13C5, DEPTOR, GCNA, ATAD1, CCDC30, BMP10, INPP4A, BLOC1S6, OR4K13, CTLA4, ACRV1, MAEA, KCNMB3, FXYD6-FXYD2, KCTD20, PXT1, WDR41, LCT, TRIM24, ADH5,
RXFP3, LAMA4, RANGRF, AP1AR, TYRP1, FNBP1L, CCR5, RBMS3, PPARGC1A, SAMD9, UHMK1, SLC35A1, AQP9, OR1J2, HLA-DRB3, NELL2, BBS12, SAA2, OPRM1, NDEL1, OR7C2, L3MBTL1, FAM216A, DSPP, ERC2,
KRT23, FUT2, PPIG, SLC35C1, APBB1IP, CEACAM21, POLR1A, TRIM13, IMMP1L, OR10AG1, CYLC2, ZNF585A, EIF4H, IGSF6, RUNX1T1, GRWD1, ZC3HAV1, KLF7, ACSM1, WDR17, PFKM, TMEM202, KRTAP19-3, MGAT4A, SLC9B2,
CLCA1, GNAT3, ST6GALNAC5, ITGAV, GOLGA8T, GOLGA8H, OR5L2, VANGL2, GJA8, CLEC17A, GOLGA8Q, GNG12, NEBL, HGD

Set: HOXB6
homeobox B6. This gene is a member of the Antp homeobox family and encodes a protein with a homeobox DNA-binding domain. It is included in a cluster of homeobox B genes located on chromosome 17. The encoded protein functions as a sequence-specific transcription factor that is involved in development, including that of lung and skin, and has been localized to both the nucleus and cytoplasm. Altered expression of this gene or a change in the subcellular localization of its protein is associated with some cases of acute myeloid leukemia and colorectal cancer. [provided by RefSeq, Jul 2008] (NCBI Entrez Gene Database, 3216)
Link: https://ncbi.nlm.nih.gov/gene/3216
